Organism: Gallus gallus
Source: Gene Ontology annotations
Aspect: molecular function
Evidence codes: IBA biological aspect of ancestor; IEA electronic annotation

Genes annotated directly (2):
- DTWD1 (DTW domain containing 1): enables, IEA; IBA
- DTWD2 (DTW domain containing 2): enables, IEA

GO term: tRNA-uridine aminocarboxypropyltransferase activity
Catalysis of the reaction: a uridine in tRNA + S-adenosyl-L-methionine = a 3-[(3S)-3-amino-3-carboxypropyl]uridine in tRNA + S-methyl-5'-thioadenosine + H+.
Identifier: GO:0016432
Parent terms: is a transferase activity, transferring alkyl or aryl (other than methyl) groups; is a catalytic activity, acting on a tRNA
